Organism: Drosophila melanogaster
Source: Alliance of Genome Resources curated wild-type expression
Further genes annotated only to more specific terms: 490

Genes expressed here (3):
- Kal1 (Kallmann syndrome 1): (embryonic stage 15, RNA in situ) PMID:15533820; (embryonic stage 14, RNA in situ) PMID:15533820
- mir-1 (mir-1 stem loop): (embryonic stage 13, RNA in situ) PMID:16166373
- Zasp52 (Z band alternatively spliced PDZ-motif protein 52): (embryonic stage 17, RNA in situ) PMID:18166658

Structure: pharyngeal muscle
A hypodermal muscle of the larval head that is connected to the pharynx or some closely associated structure.
Identifier: FBbt:00058318
Parent terms: is a larval somatic muscle; part of larval head
Child terms with annotated genes: pharyngeal muscle cell (490); dorsal pharyngeal muscle (464)
